Organism: Homo sapiens
Source: Gene Ontology annotations
Aspect: molecular function
Evidence codes: EXP inferred from experiment; IBA biological aspect of ancestor; IDA direct assay; IEA electronic annotation; ISS sequence or structural similarity

Genes annotated directly (15):
- PDE10A: enables, EXP PMID:10373451; EXP PMID:10393245; EXP PMID:17389385; EXP PMID:27058447; 2 more
- PDE11A: enables, EXP PMID:10725373; EXP PMID:10906126; EXP PMID:11050148; EXP PMID:16330539; 2 more
- PDE1A: enables, EXP PMID:8557689; IEA
- PDE1B: enables, IDA PMID:14687666; EXP PMID:15260978; EXP PMID:9419816; IEA
- PDE1C: enables, IDA PMID:29860631; EXP PMID:8557689; IEA
- PDE2A: enables, IDA PMID:14687666; IDA PMID:15938621; EXP PMID:29392776; IDA PMID:9210593; 2 more
- PDE3A: enables, IDA PMID:8155697; IBA; IEA
- PDE3B: enables, ISS; IBA; IEA
- PDE5A: enables, IDA PMID:14687666; EXP PMID:15260978; EXP PMID:9714779; IEA; 1 more
- PDE6A: contributes to, IDA (occurs in retinal rod cell; occurs in rod photoreceptor disc membrane; directly negatively regulates intracellularly cGMP-activated cation channel activity) PMID:20940301 | enables, IEA; ISS
- PDE6B: contributes to, IDA (occurs in retinal rod cell; occurs in rod photoreceptor disc membrane; directly negatively regulates intracellularly cGMP-activated cation channel activity) PMID:20940301 | enables, IEA; ISS
- PDE6C: enables, EXP PMID:21127010; EXP PMID:28583373; IEA; IBA
- PDE8A: enables, IDA PMID:9618252; IBA
- PDE9A: enables, EXP PMID:18757755; EXP PMID:21483814; IDA PMID:25799991; IDA PMID:9624146; 2 more
- PRUNE1 (prune exopolyphosphatase 1): enables, IEA

Genes annotated directly: enables, IBA (7):
- PDE7B
- PDE7A
- PDE4C
- PDE4D
- PDE4A
- PDE8B
- PDE4B

GO term: 3',5'-cyclic-GMP phosphodiesterase activity
Catalysis of the reaction: 3',5'-cyclic GMP + H2O = GMP + H+.
Identifier: GO:0047555
Synonyms: 3',5' cyclic-GMP phosphodiesterase activity; cGMP phosphodiesterase activity; cGMP-specific phosphodiesterase activity; cyclic GMP phosphodiesterase activity; guanosine cyclic 3',5'-phosphate phosphodiesterase activity
Parent terms: is a 3',5'-cyclic-nucleotide phosphodiesterase activity
Child terms with annotated genes: calmodulin-activated dual specificity 3',5'-cyclic-GMP, 3',5'-cyclic-AMP phosphodiesterase activity (3); calmodulin-activated 3',5'-cyclic-GMP phosphodiesterase activity (1)
